Organism: Mus musculus
Source: Mouse Genome Informatics, Mammalian Phenotype annotations of single-gene genotypes

Genes whose perturbation gives this phenotype (19):
- Bcl2l11 (BCL2 like 11): Bcl2l11<tm1.1Ast>/Bcl2l11<tm1.1Ast> PMID:11709185; Bcl2l11<tm1.1Ast>/Bcl2l11<tm1.1Ast> PMID:19841067
- Bmf (BCL2 modifying factor): Bmf<tm1.1Ast>/Bmf<tm1.1Ast> PMID:18299399; Bmf<tm1Rjd>/Bmf<tm1Rjd> PMID:19841067
- Casp9 (caspase 9): Casp9<tm1Flv>/Casp9<tm1Flv> PMID:15210727
- Ccdc86 (coiled-coil domain containing 86): Ccdc86<tm1Hfuj>/Ccdc86<+> PMID:19528538
- Cd274 (CD274 antigen): Cd274<tm1Lpc>/Cd274<tm1Lpc> PMID:15030776; Cd274<tm1Lpc>/Cd274<tm1Lpc> PMID:18490751
- Cyp11a1 (cytochrome P450, family 11, subfamily a, polypeptide 1): Cyp11a1<tm2Bcc>/Cyp11a1<tm2Bcc> PMID:18174359
- Def6 (differentially expressed in FDCP 6): Def6<Gt(OST307148)Lex>/Def6<Gt(OST307148)Lex> PMID:16470246
- Gzmb (granzyme B): Gzmb<tm1Ley>/Gzmb<tm1Ley> PMID:17919943
- Ifnar1 (interferon (alpha and beta) receptor 1): Ifnar1<tm1Agt>/Ifnar1<tm1Agt> PMID:26867177
- Map2k3 (mitogen-activated protein kinase kinase 3): Map2k3<tm1Flv>/Map2k3<tm1Flv> PMID:12151339
- Mapk8 (mitogen-activated protein kinase 8): Mapk8<tm1Wag>/Mapk8<tm1Wag> PMID:11157052
- Mapk9 (mitogen-activated protein kinase 9): Mapk9<tm1Mka>/Mapk9<tm1Mka> PMID:10021384
- Nr3c1 (nuclear receptor subfamily 3, group C, member 1): Nr3c1<tm2.1Gsc>/Nr3c1<+> PMID:16424199
- Prf1 (perforin 1 (pore forming protein)): Prf1<tm1Tsc>/Prf1<tm1Tsc> PMID:17919943
- Prkcq (protein kinase C, theta): Prkcq<tm1Litt>/Prkcq<tm1Litt> PMID:17182568
- Rhoh (ras homolog family member H): Rhoh<tm1Brak>/Rhoh<tm1Brak> PMID:17119112
- Rnasel (ribonuclease L (2', 5'-oligoisoadenylate synthetase-dependent)): Rnasel<tm1Slvm>/Rnasel<tm1Slvm> PMID:9351818
- Tnfrsf25 (tumor necrosis factor receptor superfamily, member 25): Tnfrsf25<tm1Mjo>/Tnfrsf25<tm1Mjo> PMID:11313471
- Trp53 (transformation related protein 53): Trp53<tm1Tyj>/Trp53<tm1Tyj> PMID:16757976; Trp53<tm2Xu>/Trp53<tm2Xu> PMID:16757976

Further genes annotated to more specific terms (15):
- Mdm2 (MDM2 proto-oncogene)
- Perp (PERP, TP53 apoptosis effector)
- Mirc14
- Cdk6 (cyclin dependent kinase 6)
- Prkdc (protein kinase, DNA activated, catalytic polypeptide)
- Klf13 (Kruppel-like transcription factor 13)
- Dtx1 (deltex 1, E3 ubiquitin ligase)
- Gt(ROSA)26Sor (gene trap ROSA 26, Philippe Soriano)
- Ets1 (Ets proto-oncogene 1, transcription factor)
- Serpinb9 (serine (or cysteine) peptidase inhibitor, clade B, member 9)
- Mdm4 (MDM4 regulator of p53)
- Stk38 (serine/threonine kinase 38)
- Lcn2 (lipocalin 2)
- Tmem109 (transmembrane protein 109)
- Cd247 (CD247 antigen)

Phenotype: decreased T cell apoptosis
decrease in the number of T cells undergoing programmed cell death
Identifier: MP:0006414
Synonyms: decreased T lymphocyte apoptosis; decreased T-cell apoptosis; decreased T-lymphocyte apoptosis; reduced T lymphocyte apoptosis; reduced T-cell apoptosis; reduced T-lymphocyte apoptosis
Parent terms: is a decreased apoptosis; is a abnormal T cell apoptosis
Child terms with annotated genes: decreased thymocyte apoptosis (16); decreased cytotoxic T cell apoptosis (1)
